Organism: Homo sapiens
Source: Enrichr library Rummagene transcription factors
Set type: gene sets mined from supplementary tables of open-access papers
Resource: https://rummagene.com/

Genes (13):
- MDGA1 (MAM domain containing glycosylphosphatidylinositol anchor 1)
- CCDC80 (coiled-coil domain containing 80)
- CRTAC1 (cartilage acidic protein 1)
- NDRG3 (NDRG family member 3)
- ARHGEF9 (Cdc42 guanine nucleotide exchange factor 9)
- TENM2 (teneurin transmembrane protein 2)
- CIT (citron rho-interacting serine/threonine kinase)
- RBMS2 (RNA binding motif single stranded interacting protein 2)
- SALL2 (spalt like transcription factor 2)
- CNR1 (cannabinoid receptor 1)
- PBX1 (PBX homeobox 1)
- LINGO2 (leucine rich repeat and Ig domain containing 2)
- ENPP5 (ectonucleotide pyrophosphatase/phosphodiesterase family member 5)

Set: PMC7940623-41467 2021 21725 MOESM11 ESM.xlsx-Extended Data Table 9 regulons-PBX1 PBX1
Study: PMC7940623
